Disease: Stomach Carcinoma
Species: Homo sapiens
Database: DisGeNET, curated associations
UMLS: C0699791
Class: Neoplastic Process

Associated genes (21):
- CDH1 (cadherin 1): score 0.70; CGI, UNIPROT; 0 papers
- IRF1 (interferon regulatory factor 1): score 0.65; CGI, GENOMICS_ENGLAND, UNIPROT; 2 papers
- ERBB2 (erb-b2 receptor tyrosine kinase 2): score 0.60; CGI, UNIPROT; 2 papers
- FGFR2 (fibroblast growth factor receptor 2): score 0.60; CGI, GENOMICS_ENGLAND; 1 papers
- MUTYH (mutY DNA glycosylase): score 0.54; CGI, UNIPROT; 2 papers
- CASP10 (caspase 10): score 0.51; CGI, UNIPROT; 1 papers
- APC (APC regulator of Wnt signaling pathway): score 0.40; CGI; 0 papers
- ATM (ATM serine/threonine kinase): score 0.40; CGI; 0 papers
- ERBB3 (erb-b2 receptor tyrosine kinase 3): score 0.40; CGI; 0 papers
- KRAS (KRas proto-oncogene, GTPase): score 0.40; UNIPROT; 3 papers
- MET (MET proto-oncogene, receptor tyrosine kinase): score 0.40; CGI; 0 papers
- PIK3CA (phosphatidylinositol-4,5-bisphosphate 3-kinase catalytic subunit alpha): score 0.40; CGI; 0 papers
- TFF1 (trefoil factor 1): score 0.40; UNIPROT; 0 papers
- STK11 (serine/threonine kinase 11): score 0.39; UNIPROT; 0 papers
- BRAF (B-Raf proto-oncogene, serine/threonine kinase): score 0.36; CGI; 0 papers
- KLF6 (KLF transcription factor 6): score 0.36; CGI; 0 papers
- UBR5 (ubiquitin protein ligase E3 component n-recognin 5): score 0.32; CGI; 0 papers
- ATR (ATR checkpoint kinase): score 0.31; CGI; 0 papers
- POLE (DNA polymerase epsilon, catalytic subunit): score 0.31; CGI; 0 papers
- TCHP (trichoplein keratin filament binding): score 0.31; UNIPROT; 0 papers
- AXIN2 (axin 2): score 0.30; CGI; 0 papers
